Organism: Xenopus laevis
Source: Gene Ontology annotations
Aspect: biological process
Evidence codes: IDA direct assay

Genes annotated directly (1):
- topbp1.L (DNA topoisomerase II binding protein 1 L homeolog): acts upstream of or within, IDA PMID:16530042

Further genes annotated to more specific terms (7):
- tifa.S (TRAF-interacting protein with forkhead-associated domain S homeolog)
- fzd4.S (frizzled class receptor 4 S homeolog)
- traf6.S (TNF receptor associated factor 6 S homeolog)
- spdyc.L (speedy/RINGO cell cycle regulator family member C L homeolog)
- spdyc.S (speedy/RINGO cell cycle regulator family member C S homeolog)
- pik3r5.S (phosphoinositide-3-kinase regulatory subunit 5 S homeolog)
- traf6.L (TNF receptor associated factor 6 L homeolog)

GO term: positive regulation of protein kinase activity
Any process that activates or increases the frequency, rate or extent of protein kinase activity.
Identifier: GO:0045860
Synonyms: up regulation of protein kinase activity; up-regulation of protein kinase activity; upregulation of protein kinase activity
Parent terms: is a positive regulation of protein phosphorylation; is a positive regulation of kinase activity; is a regulation of protein kinase activity
Child terms with annotated genes: activation of protein kinase activity (3); positive regulation of protein serine/threonine kinase activity (4); positive regulation of cyclin-dependent protein kinase activity (2)
